Transcription factor: ZNF443 (zinc finger protein 443)
Species: Homo sapiens
Database: ChEA3 tissue library, osteoblast
Content: genes co-expressed with the factor in samples of this tissue

Co-expressed genes (300):
RP4-756H11.5, PREP, API5, CCIN, ZNF823, AGK, URB2, MSN, SLC25A15, SELENOI, TAF5L, CUL2, SEC23B, POP1, ALG10, OBI1, DHX9, ZNF92, RNGTT, MCTS2, ANXA2, PIGW, PPP1R8, RANBP6, ZBTB9,
TATDN2, QSOX2, GEMIN5, UBR7, ATXN10, PSMD1, ELOVL1, CFAP58, CAP1, TOMM70, GAREM2, WDR3, WDR1, MIEF1, RMI1, PWP1, NOL10, C1orf74, MSANTD3-TMEFF1, FBXO45, ZNF180, HOMER1, HMGXB4, CEP170, WDR82,
GNPNAT1, KIAA1549L, POLR3A, OGFOD1, PDCD11, DDX21, GTF3C2, ACLY, FIGNL1, RINT1, MRPS31P4, RP11-426L16.10, XPO5, BZW2, CAPZA1, CTCF, RRN3, CDYL2, CHD1L, KBTBD8, NAP1L4P1, KPNA3, ABRAXAS2, VCP, TUBGCP3,
USP14, DCLRE1B, LARS2, STK39, ABCE1, TLCD3A, SNX12, METAP1, NCBP1, FARSB, YWHAZ, USP13, ZW10, TUBA1A, UBE3C, TTC4, RP11-73M18.2, TUBB, ALKBH8, KPNA1, OCRL, NRAS, ZNF730, YWHAH, USPL1,
CHMP7, DCAF1, GPATCH11, ZNF473, NFYA, OSBPL11, NAF1, CHST10, ZSWIM3, PACSIN2, C8orf48, OSBPL6, NRBP1, DPY19L1, ZNF678, PRPF4, RP11-27I1.4, CHUK, PDSS1, NUP58, XPO7, PPP3R1, MTMR12, MCM6, DYNC1I2,
DCK, EIF4G2, GNB1, SEC61A1, GOLT1B, CCNJ, FCF1P2, DLAT, ADAT1, ZNF670, WDR4, DDX31, TFRC, ZNF551, MED1, UBQLN1, PPP2R2A, SMURF2, ALG8, YWHAG, LRRC59, OPN1SW, RP11-343C2.11, DDX18, ZBTB39,
FERMT1, CSRP1, TXNDC5, POLR3B, CAPN2, RP11-381E24.1, TUBB6, GPRIN1, CNOT9, DGCR8, ZNF799, PALD1, ZNF887P, YWHAB, AL022067.1, PTDSS1, CCNY, HIC2, RP11-51F16.9, MAPRE1, FAF2, ZC3HC1, PODXL2, KCNQ5, ICMT,
AFG3L2, PRPS1P2, GPAT4, C10orf88, GRB2, RASA3, NAA15, HARS1, PITRM1, PICALM, DOLPP1, ARMC1, MBOAT1, TTI1, ARPC5, TUBA3D, TRUB1, GPR156, RP11-111H13.1, PLEKHF2, NAA25, SLC7A1, NCOA5, BEND3, ZNF833P,
ZNF697, REP15, HEATR1, TUBB3, FASTKD2, NOL6, JADE3, DOK5, TMED6, ABC13-47488600E17.1, YRDC, PUS7, RP13-512J5.1, ATP6V1C2, RIC8A, EARS2, TPM4, NECAP1, DHX15, ARCN1, POFUT1, PAQR4, BRF2, MTPN, NUP188,
NDUFS2, SRPRB, EXO5, ACTR2, PIGA, TUBB2A, ZNF57, AP2M1, BZW1P2, RPSAP41, EIF4G1, OPCML, EIF4H, SLC35B4, PAK2, METTL4, AC112497.1, GALNT18, ACTR3, NECTIN1, YME1L1, PTPN9, PSME3, E2F3, PFKP,
SNX25P1, DERL1, TMEM109, GSTCD, TOPBP1, TSN, SRP72, CAMSAP1, PRKAR2A, NCEH1, CALM1, MTMR6, SYCE2, GLYAT, FNTB, RP11-163O19.8, CS, GTF2H3, IPO5, SPDYE17, PKP1, UTP20, TUBA1C, KRT8P14, BZW1,
CUZD1, GALNT4, TGIF2-RAB5IF, GUF1, MBTPS2, RNF34, NUS1, AKAP1, SCFD2, SLC18A2, ZNF849P, SFXN1, TOMM40L, ACTR5, CSNK2A1, PITPNB, HEATR3, UBE2FP1, PDCD1LG2, ZNF416, SHLD2P3, SASS6, ABCF2, ZBTB42, CBL
